Organism: Homo sapiens
Source: Harmonizome dataset GeneRIF Biological Term Annotations
Set type: biological term
Association: gene-biological term associations from literature-supported statements describing functions of genes
Measurement: association by literature curation

Genes (15):
- COQ2 (coenzyme Q2, polyprenyltransferase)
- EIF4EBP1 (eukaryotic translation initiation factor 4E binding protein 1)
- GBA1 (glucosylceramidase beta 1)
- HCRTR1 (hypocretin receptor 1)
- HSPA4 (heat shock protein family A (Hsp70) member 4)
- HSPA8 (heat shock protein family A (Hsp70) member 8)
- LRRK2 (leucine rich repeat kinase 2)
- MAPT (microtubule associated protein tau)
- NFKB1 (nuclear factor kappa B subunit 1)
- NFKBIA (NFKB inhibitor alpha)
- PPP2R2B (protein phosphatase 2 regulatory subunit Bbeta)
- SERPINA3 (serpin family A member 3)
- SLC1A4 (solute carrier family 1 member 4)
- SNCA (synuclein alpha)
- SQSTM1 (sequestosome 1)

Gene set: msa
